PHARC syndrome
Rattus norvegicus, Rat Genome Database disease ontology annotations

A syndrome that is characterized by polyneuropathy, hearing loss, cerebellar ataxia, retinitis pigmentosa and early-onset cataract.

Identifier: DOID:0080181
Synonyms: ABHD12-RELATED CONDITION; ABHD12-RELATED DISORDERS; PHARC; polyneuropathy, hearing loss, ataxia, retinitis pigmentosa, and cataract; polyneuropathy, hearing loss, ataxia, retinitis pigmentosa and cataract (PHARC); polyneyropathy, hearing loss, ataxia, retinitis pigmentosa, and cataract
Parent terms: is a autosomal recessive disease; is a retinitis pigmentosa; is a polyneuropathy; is a syndrome; is a cataract; is a Ataxia
Evidence codes: ISO sequence orthology; ISS sequence or structural similarity

Genes annotated directly (1):
- Abhd12 (abhydrolase domain containing 12, lysophospholipase): ISO from CTD; ISO from OMIM; ISO from ClinVar PMID:17576681; 1 more
